regulation of synaptic vesicle priming
Homo sapiens, SynGO

GO term: GO:0010807

Annotated genes (3):
- NAPA (NSF attachment protein alpha): PMID 21040848 (intacttissue, cultneuron, patchclamp, wb, ip, knockout, antibody)
- NAPB (NSF attachment protein beta): PMID 21040848 (intacttissue, cultneuron, patchclamp, wb, ip, knockout, antibody)
- STXBP5 (syntaxin binding protein 5): PMID 16880125 (intacttissue, cellfree, wffluo, patchclamp, none, knockout, overexpression); PMID 16895441 (intacttissue, patchclamp, knockout); PMID 16880125 (intacttissue, patchclamp, knockout)
